Organism: Sus scrofa
Source: Gene Ontology annotations
Aspect: biological process
Evidence codes: IEA electronic annotation

Genes annotated directly (1):
- TYROBP (transmembrane immune signaling adaptor TYROBP): involved in, IEA

Further genes annotated to more specific terms (74):
A0A287BFR1, A0A8W4F6C3, ADAM10, ADAM9, AGER, AMCF-II, ANXA1, APP, AZU1, BATF, BATF2, BATF3, C1QA, C5AR1, CAMK4, CCL3L1, CHGA, CLNK, CLU, CRTC3, CSF2, CX3CR1, CXCL10, CXCL11, CXCL13,
CXCL2, CXCL8, CXCL9, DCSTAMP, DNASE1, DNASE1L3, DYSF, EDN2, ENPP3, F2RL1, FCER1A, FCER1G, GNAQ, GPR15LG, GRP, HAVCR2, HYAL2, IFI35, IFNG, IL13, IL15, IL4, JAK2, KIT, KMT2E,
LBP, LCP2, LOC100520680, LOC100525396, NFKBIZ, NMI, PLCG2, PPBP, PYCARD, RAB44, RHOH, SBNO2, SCN11A, SLAMF1, SLC18A2, STXBP2, STXBP3, SYK, TLR4, TNF, TREM2, UBD, VAMP7, WNK4

GO term: myeloid leukocyte activation
A change in the morphology or behavior of a myeloid leukocyte resulting from exposure to an activating factor such as a cellular or soluble ligand.
Identifier: GO:0002274
Synonyms: myeloid leucocyte activation
Parent terms: is a leukocyte activation
Child terms with annotated genes: myeloid dendritic cell activation (10); myeloid cell activation involved in immune response (32); granulocyte activation (27); macrophage activation (26); monocyte activation (5); mast cell activation (12)
